# HEY2 (hes related family bHLH transcription factor with YRPW motif 2)

Organism: Homo sapiens
Source: TFLink, small- and large-scale evidence

Targets (59):
- EML6 (EMAP like 6)
- NAA38 (N-alpha-acetyltransferase 38, NatC auxiliary subunit)
- RPL24 (ribosomal protein L24)
- STIM1 (stromal interaction molecule 1)
- AMPD3 (adenosine monophosphate deaminase 3)
- RUNX1T1 (RUNX1 partner transcriptional co-repressor 1)
- ZNF563 (zinc finger protein 563)
- FANCA (FA complementation group A)
- CDK5R1 (cyclin dependent kinase 5 regulatory subunit 1)
- AIMP2 (aminoacyl tRNA synthetase complex interacting multifunctional protein 2)
- CELSR1 (cadherin EGF LAG seven-pass G-type receptor 1)
- HERC1 (HECT and RLD domain containing E3 ubiquitin protein ligase family member 1)
- MTA3 (metastasis associated 1 family member 3)
- HDHD5 (haloacid dehalogenase like hydrolase domain containing 5)
- YAP1 (Yes1 associated transcriptional regulator)
- SDK1 (sidekick cell adhesion molecule 1)
- PDE1C (phosphodiesterase 1C)
- TMEM204 (transmembrane protein 204)
- PRRC2A (proline rich coiled-coil 2A)
- FIP1L1 (factor interacting with PAPOLA and CPSF1)
- NUDT15 (nudix hydrolase 15)
- MTCH1 (mitochondrial carrier 1)
- RBM24 (RNA binding motif protein 24)
- IFT140 (intraflagellar transport 140)
- GAS2L3 (growth arrest specific 2 like 3)
- E2F6 (E2F transcription factor 6)
- TCF7L1 (transcription factor 7 like 1)
- LRRC14B (leucine rich repeat containing 14B)
- MYRIP (myosin VIIA and Rab interacting protein)
- IL23R (interleukin 23 receptor)
- COQ8A (coenzyme Q8A)
- CDS1 (CDP-diacylglycerol synthase 1)
- MYBPC1 (myosin binding protein C1)
- ACSL1 (acyl-CoA synthetase long chain family member 1)
- PTMA (prothymosin alpha)
- PRUNE2 (prune homolog 2 with BCH domain)
- MYLK3 (myosin light chain kinase 3)
- PMS2 (PMS1 homolog 2, mismatch repair system component)
- SMIM8 (small integral membrane protein 8)
- JAKMIP1 (janus kinase and microtubule interacting protein 1)
- ARNT2 (aryl hydrocarbon receptor nuclear translocator 2)
- CCNC (cyclin C)
- PIK3IP1 (phosphoinositide-3-kinase interacting protein 1)
- TMEM70 (transmembrane protein 70)
- PTP4A3 (protein tyrosine phosphatase 4A3)
- KLHDC4 (kelch domain containing 4)
- TMCC2 (transmembrane and coiled-coil domain family 2)
- ACTA2 (actin alpha 2, smooth muscle)
- TANC1 (tetratricopeptide repeat, ankyrin repeat and coiled-coil containing 1)
- PYGO1 (pygopus family PHD finger 1)
- EXOSC3 (exosome component 3)
- RBPJ (recombination signal binding protein for immunoglobulin kappa J region)
- LPIN1 (lipin 1)
- TNK2 (tyrosine kinase non receptor 2)
- PPP1R12B (protein phosphatase 1 regulatory subunit 12B)
- GATA4 (GATA binding protein 4)
- RPS7 (ribosomal protein S7)
- GATA6 (GATA binding protein 6)
- RTN4R (reticulon 4 receptor)
